Organism: Homo sapiens
Source: Harmonizome dataset InterPro Predicted Protein Domain Annotations
Set type: protein domain
Association: protein-protein domain associations by sequence similarity to domain signatures
Measurement: association by computational motif search

Genes (33):
CHST1 CHST15 CHST2 CHST3 CHST4 CHST5 CHST6 CHST7 DSEL HS3ST1 HS3ST2 HS3ST3A1 HS3ST3B1 HS3ST4 HS3ST5 HS3ST6 LOC101929857 NDST1 NDST2 NDST3 NDST4 SULT1A1 SULT1A2 SULT1B1 SULT1C2
SULT1C3 SULT1C4 SULT1E1 SULT2A1 SULT2B1 SULT4A1 SULT6B1 WSCD1

Gene set: Sulfotransferase domain
Link: https://www.ebi.ac.uk/interpro/entry/IPR000863
